Organism: Homo sapiens
Source: DisGeNET, all sources
Class: Acquired Abnormality

Score 0.1 to 0.3 (6):
- ACTA1 (actin alpha 1, skeletal muscle)
- CAPN3 (calpain 3)
- OPA1 (OPA1 mitochondrial dynamin like GTPase)
- PEX6 (peroxisomal biogenesis factor 6)
- SELENON (selenoprotein N)
- ANO5 (anoctamin 5)

Disease: Contracture of hamstring(s)
UMLS: C0410266
